Cell type: CD4+ T cell, Brain, Brain Cancer
Species: Homo sapiens
Database: CellMarker 2.0
Cell Ontology: CL:0000624
Papers: Redox Regulator GLRX Is Associated With Tumor Immunity in Glioma. Frontiers in immunology 2020 (PMID 33329553) | Clonally Focused Public and Private T Cells in Resected Brain Tissue From Surgeries to Treat Children With Intractable Seizures. Frontiers in immunology 2021 (PMID 33889159)
Tissue: Brain
Condition: Brain Cancer

Marker genes (3):
- TCR Vβ: experiment (PMID 33889159)
- CDR3 (Cerebellar degeneration-related autoantigen-3): experiment (PMID 33889159)
- GLRX (glutaredoxin): experiment (PMID 33329553)
